GO term: positive regulation of blood vessel endothelial cell migration
Species: Xenopus laevis
Database: Gene Ontology annotations
Description: Any process that activates or increases the frequency, rate or extent of the migration of the endothelial cells of blood vessels.
Identifier: GO:0043536
Synonyms: up regulation of blood vessel endothelial cell migration; up-regulation of blood vessel endothelial cell migration; upregulation of blood vessel endothelial cell migration
Parent terms: is a positive regulation of endothelial cell migration; is a regulation of blood vessel endothelial cell migration
Regulates: positively regulates blood vessel endothelial cell migration
Child terms with annotated genes: positive regulation of cell migration involved in sprouting angiogenesis (2)
Aspect: biological process
Evidence codes: ISS sequence or structural similarity

Genes annotated directly (1):
- fgf2.L (fibroblast growth factor 2 L homeolog): acts upstream of or within, ISS

Further genes annotated to more specific terms (1):
- srpx2.L (sushi-repeat containing protein X-linked 2 L homeolog)
